glycosyltransferase activity
Candida tropicalis MYA-3404, Gene Ontology annotations

Catalysis of the transfer of a glycosyl group from one compound (donor) to another (acceptor).

Identifier: GO:0016757
Synonyms: transferase activity, transferring glycosyl groups; transglycosidase activity; transglycosylase activity
Parent terms: is a transferase activity
Child terms with annotated genes: UDP-glycosyltransferase activity (17); hexosyltransferase activity (53); pentosyltransferase activity (9)
Aspect: molecular function
Evidence codes: IEA electronic annotation

Genes annotated directly: enables, IEA (9):
ALG1, ALG9, CTRG_04437, CTRG_06112, ECM39, GLG2, HSX11, KRE5, SMP3

Further genes annotated to more specific terms (59):
ALG6 ALG8 APT1 BMT3 CHS1 CHS2 CHS3 CHS8 CTRG_00131 CTRG_00674 CTRG_00942 CTRG_02752 CTRG_03983 CTRG_04377 CTRG_04414 CTRG_04572 CTRG_04661 CTRG_04730 CTRG_05572 CTRG_05630 DIE2 DPM1 DPM2 DPM3 GDB1
GLC3 GPH1 GPI1 GPI19 GPI2 GSL1 GSL2 GSY1 HIS1 HIS7 KTR2 KTR4 MEU1 MIT1 MNN10 MNN11 MNN2 MNN9 MNT1 MNT2 MNT3 NPT1 OST1 PMT1 PMT2
PMT4 PMT5 PMT6 PNP1 RIT1 STT3 TPS1 UGT51C1 WBP1
